GO term: UDP-N-acetylmuramate dehydrogenase activity
Species: Pseudomonas aeruginosa PAO1
Database: Gene Ontology annotations
Description: Catalysis of the reaction: UDP-N-acetyl-alpha-D-muramate + NADP+ = UDP-N-acetyl-3-O-(1-carboxyvinyl)-alpha-D-glucosamine + NADPH + H+.
Identifier: GO:0008762
Parent terms: is a oxidoreductase activity, acting on the CH-CH group of donors, NAD or NADP as acceptor
Aspect: molecular function
Evidence codes: IBA biological aspect of ancestor; IEA electronic annotation

Genes annotated directly (1):
- murB (UDP-N-acetylenolpyruvoylglucosamine reductase): enables, IEA; IBA
